# PMC10941343__F9

Organism: Homo sapiens
Source: Harmonizome dataset PFOCR Pathway Figure Associations 2024
Set type: pathway
Association: protein-pathway associations extracted from figures in published literature
Measurement: association by literature curation

Elucidating the anti-hypertensive mechanisms of Uncaria rhynchophylla-Alisma plantago-aquatica L: an integrated network pharmacology, cluster analysis, and molecular docking approach (Pathway Figure Optical Character Recognition, )

Genes (8):
- APP (amyloid beta precursor protein)
- BMP4 (bone morphogenetic protein 4)
- CNP (2',3'-cyclic nucleotide 3' phosphodiesterase)
- KLF2 (KLF transcription factor 2)
- RHOA (ras homolog family member A)
- SHE (Src homology 2 domain containing E)
- TNF (tumor necrosis factor)
- TRPV4 (transient receptor potential cation channel subfamily V member 4)

Study: PMC10941343
Link: https://pfocr.wikipathways.org/figures/PMC10941343__F9.html
